Organism: Homo sapiens
Source: Harmonizome dataset GeneRIF Biological Term Annotations
Set type: biological term
Association: gene-biological term associations from literature-supported statements describing functions of genes
Measurement: association by literature curation

Genes (92):
ZFPM2, GAL, HTR1B, NFKB1, COMT, PTPRB, TRH, SFTPA1, ACE, NOS1, BDNF, CFTR, VIP, TPO, FAS, NRXN3, PTGS2, DKK1, AMHR2, DRD2, IL4, GRK5, MME, AMH, TLR2,
MOBP, TGFB1, EGR1, TNFSF15, NPY, NGF, PRL, SST, IL6, CHRM2, MAOA, CALCA, ENPP2, IL5, GFER, STAT6, TJP1, CHRNB4, SLC6A4, FN1, TACR1, ALDH1A1, ADH4, SRC, COL25A1,
JUN, HLA-G, SFTPD, GATA4, MAPK3, SELP, OPRD1, POMC, MMP1, CHRNA3, OPRM1, CYP2C19, GRP, IL1RN, RGS17, CHRNA5, GABRA2, IL10, CNR1, ATP2A2, DUOX2, DPP4, CYP2D6, MAPK1, REST,
CYP19A1, CCL2, IL1B, ADH1A, CNR2, TAC4, CDK5, SLC15A1, DBH, CHRM5, GNRH1, APP, TNFSF11, FAP, AGT, APLP2, TAC1

Gene list: substance
